Organism: Homo sapiens
Source: Enrichr library ENCODE and ChEA Consensus TFs from ChIP-X
Set type: target genes near binding peaks of a transcription factor in ChIP experiments

Genes (734):
AARS1, ABCB6, ABCD3, ABCF2, ABCF3, ABHD5, ABLIM2, ABT1, ACAP3, ACTB, ACTG1, ACTN1, ACTR3, ADARB1, ADAT1, ADD1, ADGRF3, ADH5, ADNP, ADRM1, AFF1, AFF4, AKR1C1, ALG3, AMD1,
AMDHD2, ANKRD13D, ANKRD40, ANLN, ANP32B, ANXA4, AP4S1, APIP, APOLD1, ARF4, ARHGEF12, ARL15, ARMC6, ARNT, ARRDC3, ASCC3, ASH1L, ATF4, ATL2, ATP2A2, ATP5MC2, ATP5PF, ATXN2L, AUP1, AURKA,
AZIN1, B4GALT1, BAG2, BAMBI, BCL2L2, BCL2L2-PABPN1, BCL6, BFAR, BHLHE40, BKGD, BLCAP, BLTP3A, BMS1, BRCA1, BSG, BST2, BTBD1, BTG1, BTG2, BUD13, C11orf24, C11orf71, C12orf57, C17orf75, C19orf48P,
C1RL, C1RL-AS1, C21orf58, C2orf76, C4orf33, C4orf46, C5orf24, CAB39, CALM1, CALM2, CANX, CASS4, CAST, CAT, CBFB, CBX3, CBX4, CCDC138, CCDC18, CCDC85B, CCDC9, CCNC, CCNG1, CCNG2, CCNL1,
CD68, CDC42EP1, CDC42SE1, CDC7, CDKN2AIP, CEBPB, CEP68, CEP95, CETN3, CFL1, CFLAR, CHD2, CHMP2A, CHPT1, CIRBP, CIRBP-AS1, CISD1, CITED4, CKS2, CLDN12, CLGN, CLPB, CNOT7, COA5, COQ5,
COTL1, COX20, CPSF6, CREB3, CSKMT, CSTF1, CTCF, CTDSP1, CTNNB1, CTSH, CUL2, CUL3, CUL4A, CXCL2, CYTH1, DAGLB, DBI, DCAF10, DCP1A, DCTN5, DCUN1D3, DCUN1D5, DDAH2, DDIT3, DDIT4,
DDRGK1, DDX5, DDX6, DHPS, DKC1, DMTF1, DNAJB2, DNAJB4, DNAJC27, DNAJC27-AS1, DNMT3B, DPY19L4, DRAM1, DRC8, DTWD1, DUSP1, E2F2, E2F3, ECE2, EEF1A1, EEF1AKMT1, EEF2, EID1, EIF1, EIF2S2,
EIF2S3, EIF3A, EIF3J, EIF4A1, EIF4A2, EIF4EBP2, EIF4G2, ELOF1, ENO1, ENO1-AS1, EPHB4, ERI1, ESCO1, ESYT1, ETF1, ETFDH, ETV6, EZH1, EZR, FABP5P3, FAM117A, FAM227B, FAM8A1, FBL, FBXO11,
FBXO22, FBXO31, FEM1B, FNBP4, FOS, FOXO3, FSCN1, FTH1, FTL, FUS, GABPA, GADD45A, GADD45B, GARS1, GART, GBE1, GGA1, GGNBP2, GLG1, GMCL1, GMEB2, GNG5, GOT1, GPBP1L1, GPR153,
GRIPAP1, GSTA4, GTF2A1, GTPBP10, H1-0, H1-10, H1-10-AS1, H1-2, H2AC11, H2AC13, H2AC17, H2AC20, H2AC21, H2AC4, H2AC6, H2AC7, H2AC8, H2AZ1, H2BC11, H2BC13, H2BC17, H2BC21, H2BC4, H2BC5, H2BC7,
H2BC8, H3-3A, H3-3B, H3C10, H3C12, H3C2, H3C4, H3P6, H4C11, H4C2, H4C3, H4C4, H4C5, H4C8, HACD1, HAPSTR1, HAUS4, HDAC11, HDAC4, HDAC5, HDHD2, HDLBP, HERPUD2, HHEX, HIPK3,
HMBS, HMGB2, HMGN2, HNMT, HNRNPA2B1, HNRNPAB, HNRNPF, HNRNPH1, HNRNPU, HNRNPUL1, HSD17B11, HSPA1L, HTRA2, IARS1, ID1, IDH1, IER5, IFT122, IGFLR1, IL6R, INHA, INTS14, INTS5, INTS6, IPMK,
IRF2, IRF2BP1, ISG20, JPX, JUN, JUNB, KBTBD2, KDM3A, KIF21A, KLF10, KLF3, KLF6, KLHL12, KLHL24, KLLN, KMT2A, KMT2C, KMT2E, KNL1, KRCC1, LATS1, LDLR, LIAS, LIMS1, LIN37,
LIN9, LINC00273, LINC01547, LIPT1, LMF2, LMNB1, LOC100289230, LOC100289511, LOC100506746, LOC100507053, LOC100507217, LOC100630918, LOC256880, LOC644961, LOC647323, LONRF1, LONRF3, LPCAT3, LRIF1, LRP10, LRRC41, LSM14A, LTBR, LYRM1, LZTFL1,
MAD2L1BP, MALAT1, MAP1LC3B, MAP3K8, MAP4, MAPK1, MARCKSL1, MARF1, MAT2A, MATCAP2, MAZ, MBD4, MCL1, MDP1, MED13L, MED28, MEPCE, MFSD11, MIB1, MIDEAS, MIDN, MIR17, MIR17HG, MIR18A, MIR19A,
MIR21, MIR3190, MIR3191, MIR3193, MIR3648-1, MIR3651, MIR3687-1, MIR4257, MIR4505, MIR4515, MIR4707, MIR4792, MIR484, MIR636, MIR663A, MLLT11, MORC3, MPG, MRPL1, MRPL39, MRPL46, MRPS11, MRPS15, MRPS30, MRPS31,
MTF2, MTHFD1L, MTMR9, MTO1, MTRF1L, MYC, MYH10, MYL6, MYLIP, MYO1C, NABP1, NBR2, NCAPH2, NCOA7, NDE1, NDEL1, NDUFAF1, NDUFB10, NDUFS4, NDUFS7, NENF, NFE2L2, NFIL3, NFKBIA, NFX1,
NIF3L1, NISCH, NOL11, NSL1, NUFIP2, NUP35, NUP98, OAT, OAZ1, OBSL1, OGDH, OGT, OLMALINC, ORAI3, ORC1, PABPC4, PALB2, PARN, PARP2, PCBP1, PCBP1-AS1, PCBP2, PCF11, PCID2, PCIF1,
PCNT, PCSK4, PDCD7, PDHX, PDLIM7, PDRG1, PDS5A, PEX16, PFKFB4, PFN1, PGAP2, PGC, PIGG, PIK3CA, PIKFYVE, PITHD1, PKM, PNN, POLDIP3, POLG2, POLR2A, POLR2G, PPIL3, PPP1CC, PPP1R15A,
PPP3R1, PRKAG1, PRPF38A, PRPSAP1, PSMB1, PSMB4, PTEN, PTPN12, PTPN4, PUSL1, PYCR1, RAB9A, RAD17, RAD23A, RAD23B, RBM39, RBM4, RBM7, RC3H2, RCC1, RCOR1, RCOR3, RDH11, RDX, REEP6,
RFWD3, RFX1, RGL2, RGL3, RIC1, RNF149, RNU11, RNU12, RNU4ATAC, RPL10, RPL13, RPL13A, RPL13AP5, RPL18, RPL23, RPL24, RPL26, RPL27A, RPL36, RPL9, RPLP0, RPLP1, RPPH1, RPS20, RPS27,
RPS3A, RPS6, RRAGA, RRBP1, RSL24D1, RSRP1, RUSF1, S100PBP, SAMD4A, SAV1, SCARNA2, SCFD1, SCLT1, SCN9A, SCRIB, SELENOI, SEPTIN2, SFPQ, SFT2D2, SFXN5, SH2B3, SIL1, SIN3A, SLC1A5, SLC20A2,
SLC25A28, SLC2A4RG, SLC30A1, SLC30A6, SLC38A1, SLC38A2, SLC39A3, SLC40A1, SLC45A4, SLC71A1, SLC7A11, SLC9A1, SLC9B1, SLTM, SLX9, SMAD6, SMARCAD1, SMIM14, SNHG3, SNHG32, SNHG5, SNORA21, SNORA3A, SNORA48, SNORA52,
SNORA57, SNORA64, SNORA67, SNORA70, SNORA84, SNORD12B, SNORD12C, SNORD2, SNORD48, SNORD50A, SNORD50B, SNORD54, SNORD60, SNORD68, SNX3, SON, SOS1, SP3, SPATA2, SPEN, SPEN-AS1, SPHK2, SPRED1, SPRED2, SPRY4,
SREBF2, SREK1, SRSF1, SRSF2, SRSF3, SRSF5, SRSF7, SSR4P1, STARD4, STAT6, STAU2, STMP1, STRN3, STX18, SUGP2, SUGT1, SUMF2, SUPT4H1, SYNCRIP, SYNRG, TACC3, TAF1D, TAF9, TARS1, TATDN3,
TAX1BP1, TBC1D13, TBP, TFRC, TGFB1, TGOLN2, TGS1, THEM4, TIMM13, TIPE1, TLN1, TMA16, TMBIM4, TMED5, TMEM129, TMEM183A, TMEM183BP, TMEM222, TMEM259, TMEM64, TMEM68, TMEM69, TMEM9, TMX4, TNFRSF1A,
TNFSF9, TNNC1, TOB1, TOB2, TOB2P1, TOMM34, TOR1AIP2, TPT1, TRAF7, TRIB1, TRIB3, TRIM25, TRMU, TRNAU1AP, TSEN15, TSFM, TSGA10, TTC32, TTI2, TUBA1B, TUBA1C, TUBB2A, TUBB4B, TUT1, TUT4,
TXN2, TXNIP, TYK2, UBAP1, UBB, UBC, UBE2F, UBE2F-SCLY, UBE2I, UBE2Q1, UBR4, UGP2, UIMC1, UNC50, UQCRH, USP22, USP3, VHL, VIRMA, VPS28, VPS37A, VPS45, VPS9D1, WDR1, WDR74,
WDTC1, WEE1, WNK4, WTAP, XRN1, YARS1, YIF1B, ZBTB4, ZBTB44, ZBTB45, ZBTB7A, ZBTB7B, ZC3H6, ZCWPW1, ZFAS1, ZFP36L2, ZKSCAN2, ZMPSTE24, ZNF253, ZNF276, ZNF367, ZNF384, ZNF414, ZNF451, ZNF526,
ZNF641, ZNF669, ZNF706, ZNF721, ZNF770, ZNF778, ZNF787, ZNFX1, ZNHIT2

Gene list: CEBPD_ENCODE
